fatty acid oxidation (GO:0019395)
Drosophila melanogaster, FlyEnrichr library GO Biological Process 2018

Set type: genes annotated to a Gene Ontology biological process

Genes (32):
HIPP1, CG4598, Acox57D-d, Seipin, AdipoR, CRAT, Hacl, Mtpalpha, Amacr, Mcad, Phyhd1, CROT, CG17544, Mtpbeta, Acox57D-p, Acat2, Acat1, CG9577, Etf-QO, CG4592, CG4594, Acox3, CG8778, ACOX1, CG4860,
Hibch, SERCA, yip2, CG3699, CG4586, CPT2, Egm
